Organism: Mus musculus
Source: DoRothEA, low-confidence levels D and E
Confidence scale: A (highest, curated) to E (lowest, predicted from motifs or co-expression)

Confidence E, positive mode of regulation (443):
Ift70a2, Kctd21, Gmpr2, Zfp3, Dnajc19, Cpt2, Atmin, Hectd3, Zfp319, Imp3, Shmt1, Orai3, Cpsf3, Kat14, Phax, Dcxr, Mtfmt, Palb2, Rpp38, Tpm4, Oscp1, Dnajc14, Champ1, Mrps33, Cep104,
Nmnat1, Zbtb45, Tm7sf3, Styxl1, Abhd6, Tmem60, Mfap1b, Ubac2, Tsfm, Sugp1, Slc31a2, Aggf1, Mpst, Cstf1, Mettl25b, D17H6S53E, Arl3, Ahcy, Gspt2, Atg9a, Tor2a, Mocs3, Ndufv3, Eif1ad, Trmt5,
Hgh1, Mtres1, Mrm3, Ncapd2, Pip4k2c, Mrps31, Dnaaf2, Coil, 4931414P19Rik, Zfp691, Plagl2, Vps26c, Znhit3, Tmem53, Taf12, Pigc, Mrpl30, Clta, Nup62, Smarcd2, Cops5, Bpnt1, Mief1, Zfp689, Dcph1,
Phaf1, Bkgd, Senp8, Zc3h10, Dhdds, Zfp174, Akap1, Rad17, Rpp14, Cdk5, Prmt5, Bhlhe40, Ndufaf1, Vps72, Tmem86a, Fam222b, Lyset, Pars2, Ythdf2, Gtf3c4, Lta4h, Nif3l1, Tst, Dbt, Ccnf,
Zfp661, Edc3, Mettl13, Srd5a1, Zdhhc3, Kbtbd6, Ints5, Gpank1, Tmem192, Gpr3, Fkbpl, Utp3, Ccdc71, Hif1an, Retreg2, Dclre1a, 4930453N24Rik, Ppara, Bcdin3d, Pigbos1, Tceanc2, Miga2, Eml2, Zfy1, Rbbp5,
Unc119b, Smug1, Ube2q1, Med9, Sp1, Tigd2, Lsm14b, Rnf34, Tgfb3, Fxr2, Tmem186, Drg1, Mplkip, Rer1, Nfs1, Vipas39, AU022252, Mrpl45, Tbc1d13, Tti1, Bbs10, Unc50, Chtf8, Clpx, Mlycd,
Stard7, Rmnd5b, Klhdc10, Mrpl49, Pex11b, Eif4ebp2, Zfp646, Rnf113a1, Ncoa6, Thyn1, Cramp1, Ankrd42, Isca2, Zbtb7b, Taco1, Abat, Rgp1, Harbi1, Polr1b, Wdr53, Brcc3, Acad8, Fadd, Mrps30, Cep76,
Tigd5, Dnal4, Eid2, Pigu, Tada2b, Lcmt2, Samd4, Mrpl35, Mmaa, Dbr1, Naif1, Rnf113a2, Cinp, Gtf2e1, Med20, Coq5, Pigv, Golph3l, Farsa, Dffa, Hps6, Zswim1, Arv1, Zfp574, Plpbp,
Akap3, Vps25, Taldo1, Prmt6, Pcyt2, Ddx28, Tob2, Vrk3, Crnkl1, Slc39a11, Pierce2, Exoc8, Gemin4, Ung, Ints12, Coq6, Rap1b, Cfap68, Grpel1, Qng1, Rprd2, Eif4e2, Gemin6, Slc7a8, Suox,
Mtif3, Zdhhc16, Nkapd1, Tnpo3, Dolk, Poll, Zfp408, Ankef1, Rrm1, Zbtb3, Bbs12, Trmt1l, Bckdha, Mlx, Sir2l1, Krtcap2, Asf1a, Zfp830, Pex11a, Grsf1, Dnajc28, Gpatch3, Mrps18c, Glmp, Atxn7l3b,
Phf23, Slc61a1, Tfip11, Aimp1, Chchd1, Arid1a, Dcaf7, Pank1, Trim24, Creb5, Bcat2, Lysmd1, Tirap, Tbl2, Cstf2t, Rnf214, Pigs, Mmut, Gcdh, Tmem101, Nmt1, Kdg4, Gle1, Zscan29, Mrps2,
Irf2, Ercc4, Cpsf2, Gid4, Oard1, Sap18, Hyls1, Ash2l, Cyren, Umps, Nup37, Sec24c, Slc43a1, Mthfsd, Txnl4b, Zbtb6, Snap29, Ift70a1, Nadk, Paox, Gid8, Arfgap2, Acot13, Swi5, Trim32,
Mrps9, Mrm2, Ap5m1, Gpn2, Rab3d, Tbcc, Atpaf1, Prep, Pank2, Mea1, Nsl1, Aldh6a1, Acp2, Abraxas2, Ddx20, Jade2, Zdhhc4, Slc29a3, Zfp526, Brf2, Dctn5, Lman2, Coa6, Mrpl44, Tmem179b,
Med7, Coq9, Actl10, Dnaja3, Smcr8, Sphk2, Mavs, Pigf, Mrpl2, Pfdn6, Med18, Plpp6, Zfp622, Ftsj3, Mad2l1bp, Zfp324, Trim13, Tmem69, 1700123O20Rik, Abhd15, Prune1, Ap3m1, Pym1, Mtnap1, Cnot11,
Thtpa, Dcaf11, Chp1, Tmco1, Wdr5b, Sf3b3, Gsr, Vps33a, Slc25a38, Spsb2, Tti2, Lmna, Rpp25l, Ubl4a, Lias, Dram2, Sap18b, Kbtbd7, Pnpo, Tmem223, Snx1, Fancf, Alg2, Jagn1, Riox1,
Ercc2, Gcc1, Knstrn, Ttc9c, Cnppd1, Actr8, Nudt16l1, Pigm, Mrps18b, Ube2l3, Paip2b, Slc38a7, Nbr1, Vsig10, Lrr1, Emc3, Pop4, Sac3d1, Zkscan5, Mettl18, Rraga, Smim7, Rnf20, Brap, Zswim3,
Pdp2, Zfy2, Rpusd3, Ift70b, Ncoa5, Hmgcl, Mfap1a, Nme6, AW549877, Pakap, Mcat, Dars2, Rere, Zfp329, Rtcb, Rpap1, Polr3k, Tmem102, Trmt10c, Msrb1, Ppp1r3d, Taf8, Ramac, Pdpk1, Pafah2,
Mrpl46, Rab40c, Mrps11, Klhl12, Agpat1, Psmf1, Noa1, Hsd17b4, Ppcs, Trim68, Dhtkd1, Leng9, Keap1, Zfp398, Rxra, Pygo2, Clp1, Arid5a

Transcription factor: Homez (homeodomain leucine zipper-encoding gene)
